hsa-miR-520a-3p
Homo sapiens, Harmonizome dataset TargetScan Predicted Nonconserved microRNA Targets

Link: http://www.targetscan.org/cgi-bin/targetscan/vert_70/targetscan.cgi?mirg=hsa-miR-520a-3p
Set type: microRNA
Association: target gene-microRNA associations predicted using nonconserved miRNA seed sequences
Measurement: association by computational motif search

Genes (369):
CXCL1, PHF12, GUCA1C, PIK3CA, COG5, ST7L, DCAF6, MIB1, NSMCE3, ANKRD55, CYB5D2, KDM7A, MFAP5, TMEM86A, GSTM3, USB1, MED8, NFX1, MICA, ZNF77, SETD9, ARL4D, CROT, MYO15A, C6orf15,
SHC4, LARP1B, SLC16A10, APOBEC4, ANKRD29, SLC45A2, HOXD8, ZNF776, JAK1, AIFM1, VPS35, THAP5, MLH1, SZT2, TCAIM, ZKSCAN1, LRRC66, CYBB, TET2, RFX3, PNN, FAM50B, DYRK2, GPCPD1, PLA2G3,
BCL2L15, PDE4D, UQCC6, TRIM6, MTCP1, EPS8, HFE, CRHBP, MACIR, FYB2, PLAC8, GPR65, CCP110, OXR1, POLE3, HABP4, MAGEH1, MRPL42, ADAT2, PPM1L, BHMT, ZNF664-RFLNA, TPD52L3, KRTAP1-3, ZNF629,
C2CD4A, RFLNA, ZNF250, TRDN, RBM44, ACADVL, SLC2A2, ALDOB, MASP1, ZFP1, ENTPD5, GLCE, LINC02874, SMNDC1, RNASE4, WDR5B, SEC23A, KLHL24, SEMA3C, TMEM62, MARCHF11, KHK, CLEC2B, AGGF1, BCLAF1,
CT55, ZNF568, ATP11AUN, ABCG2, ADAMTSL5, ERCC4, CNRIP1, ABCA10, CD36, GALNT15, ZC3H11A, GNGT2, CAMK2N1, RPGR, MBLAC2, CABLES1, CTSS, ZIM3, KIF5B, NHLRC2, RBM46, EPHA5, SERF1A, SERF1B, GUCY1A1,
LMOD3, FAHD1, CYP4V2, XPNPEP3, MED17, LGI2, MANEA, HOXA11, DRAM1, FAM3C, CEP55, SLC15A2, OLFM3, SUSD1, GTPBP4, RNH1, GPR34, VSIG10L, GRM5, PKHD1, RBBP9, CATSPER2, KIR2DS2, VPS53, ABHD15,
GDAP2, SYT13, LINC02914, TIMM17A, GALNT3, NLRP3, KIR2DS4, ATP6V1C2, ACVR1C, SLC35D3, ARHGAP20, ASB13, KIR2DS5, CLEC4D, NEUROD6, IDI2, TEX56P, UFL1, ANKRD45, LAMP3, LAMP5, KIR3DS1, SPIDR, SLC5A3, GMCL1,
SDHAF3, ZNF239, GPR82, FAM13C, SOX1, SAC3D1, BCL10, CILP, SAP18, SCARA5, DCUN1D4, PTPRO, ERBB3, RGS9BP, RCOR3, ATP6V1B2, CYB5R4, PRAF2, MRPL24, IHO1, C19orf44, LRRC10, WHAMM, ITSN2, ZNF532,
PDE8A, H2AZ2, MPZL2, DCAF5, C18orf32, CLLU1, SPACA4, SH2D7, MSL1, TMEM154, PNPLA3, GOLGA7, ESS2, ACSBG2, COL4A2, UBR3, ZNF474, NOL8, UQCC3, FAM13B, MYO19, AUNIP, FMN1, DMP1, HECTD2,
TBC1D8B, SOCS5, PTPMT1, PRDM10, PTK2, PGRMC1, GNPDA2, IGHMBP2, RBM34, PAF1, SAMD12, TGM2, PDCD2, MXD3, ZNF737, STXBP1, SCIMP, DPY19L3, RELA, DPF3, ABRA, RNASEL, FGL2, HNF4G, FMR1,
CA12, KIR2DL1, KIR2DL2, TRIM9, RNF169, FAM110C, ZNF229, RPL17-C18orf32, DDA1, USP9X, EZH1, SFT2D1, BMPR1A, GK5, DDIAS, RGL1, STBD1, DCLK1, H2AJ, CASP14, ZNF799, SRRT, PRRG4, DIP2A, C16orf89,
CARF, SLC35F5, SEMA4D, CACUL1, NRCAM, ZSCAN5B, JMY, BRWD1, AGTR2, SUZ12, HORMAD2, BCAP29, FEZ2, CEP164, EGFR, OR51E1, MCM10, MAGI1, FERRY3, ARL13B, ZNF25, TMEM50B, PNLIPRP3, TRMT9B, TSEN2,
CPA3, ZSCAN26, ZNF711, KMT5B, VEPH1, PPP3R2, MYO10, PLPPR5, TXNDC17, GLO1, GNB4, MYL12B, NR4A3, ZNF236, AKAP19, CPNE1, SLC66A1LP, RBBP7, ZNF443, VWA5A, CYTH3, THRSP, RTN4IP1, YWHAZ, NSD2,
SWI5, GRIA1, REPIN1, MYSM1, DCUN1D5, KCNK15, SLC24A2, ALDH1L2, IFIT5, RPS6KA5, ARID4B, SAXO1, MRM3, PCDHAC1, LOC728819, CHL1, TSLP, SLC11A1, IRF1, FXN, PCDHA6, PCDHAC2, C9orf72, UGT2B10, CARINH,
PCDHA9, PCDHA8, KBTBD8, BTN3A1, PCDHA2, PCDHA3, PCDHA1, PCDHA11, PCDHA12, PCDHA13, ANK2, PCDHA7, OPHN1, PCDHA4, CLSTN1, AOPEP, PCDHA5, PGBD5, PCDHA10
